# positive regulation of autophagosome assembly

Organism: Danio rerio
Source: Gene Ontology annotations
Aspect: biological process
Evidence codes: IBA biological aspect of ancestor; ISS sequence or structural similarity

Any process that activates or increases the frequency, rate or extent of autophagic vacuole assembly.

Genes annotated directly (3):
- rab3gap1 (RAB3 GTPase activating protein subunit 1): involved in, IBA
- snx30 (sorting nexin family member 30): involved in, ISS
- wdr45 (WD repeat domain 45): involved in, ISS

Identifier: GO:2000786
Synonyms: positive regulation of autophagic vacuole assembly; positive regulation of autophagosome biosynthesis; positive regulation of autophagosome formation
Parent terms: is a positive regulation of macroautophagy; is a positive regulation of vacuole organization; is a positive regulation of organelle assembly; is a regulation of autophagosome assembly
Regulates: positively regulates autophagosome assembly
